regulatory T cell differentiation
Mus musculus, Gene Ontology annotations

The process in which a relatively unspecialized T cell acquires specialized features of a regulatory T cell. Regulatory T cells control or suppress immune responses through a variety of mechanisms and subsets include the CD4+CD25+ cell type as well as certain CD8+ cell types.

Identifier: GO:0045066
Synonyms: regulatory T lymphocyte differentiation; regulatory T-cell differentiation; regulatory T-lymphocyte differentiation; suppressor T cell differentiation; suppressor T lymphocyte differentiation; suppressor T-cell differentiation
Parent terms: is a T cell differentiation
Child terms with annotated genes: CD4-positive, CD25-positive, alpha-beta regulatory T cell differentiation (6)
Aspect: biological process
Evidence codes: IDA direct assay; IEA electronic annotation; IMP mutant phenotype; ISO sequence orthology

Genes annotated directly (8):
- Cd28 (CD28 antigen): involved in, IEA; ISO
- Foxp3 (forkhead box P3): involved in, IDA PMID:31776512; IEA; ISO
- Prdm16 (PR domain containing 16): involved in, IDA PMID:40228524
- Rorc (RAR-related orphan receptor gamma): involved in, IDA PMID:35831503; IDA PMID:36070798; IDA PMID:36071167; IDA PMID:36071169; 3 more
- Tgfb1 (transforming growth factor, beta 1): acts upstream of or within, IDA PMID:15100250; IMP (occurs in thymus; results in acquisition of features of T cell) PMID:17481928; ISO | involved in, IEA; ISO
- Usp44 (ubiquitin specific peptidase 44): acts upstream of or within, ISO | involved in, IEA; ISO
- Yy1 (YY1 transcription factor): acts upstream of or within, IDA (occurs in liver) PMID:37277640
- Zbtb46 (zinc finger and BTB domain containing 46): involved in, IDA PMID:35831503

Further genes annotated to more specific terms (4):
- Ncor1 (nuclear receptor co-repressor 1)
- Fut7 (fucosyltransferase 7)
- Tox (thymocyte selection-associated high mobility group box)
- Pla2g2d (phospholipase A2, group IID)
